Organism: Homo sapiens
Source: Human Phenotype Ontology gene annotations

Genes with this phenotype in their diseases (2):
- CYP11B2 (cytochrome P450 family 11 subfamily B member 2): Familial hyperaldosteronism type I (ORPHA:403, occasional)
- CYP11B1 (cytochrome P450 family 11 subfamily B member 1): Familial hyperaldosteronism type I (ORPHA:403, occasional)

Phenotype: Hypertension resistant to conventional therapy
Resistant hypertension is defined as above-goal elevated blood pressure in a patient despite the concurrent use of 3 antihypertensive drug classes, commonly including a long-acting calcium channel blocker, a blocker of the renin-angiotensin system (angiotensin-converting enzyme inhibitor or angiotensin receptor blocker), and a diuretic.
Identifier: HP:0430034
Synonyms: Resistant hypertension
Parent terms: is a Hypertension
